# BIOCARTA_RELA_PATHWAY

Organism: Homo sapiens
Source: MSigDB 2026.2.Hs, BioCarta pathways

Acetylation and Deacetylation of RelA in The Nucleus

Members (15):
- CHUK (component of inhibitor of nuclear factor kappa B kinase complex)
- CREBBP (CREB binding lysine acetyltransferase)
- EP300 (EP300 lysine acetyltransferase)
- FADD (Fas associated via death domain)
- IKBKB (inhibitor of nuclear factor kappa B kinase subunit beta)
- IKBKG (inhibitor of nuclear factor kappa B kinase regulatory subunit gamma)
- NFKB1 (nuclear factor kappa B subunit 1)
- NFKBIA (NFKB inhibitor alpha)
- RELA (RELA proto-oncogene, NF-kB subunit)
- RIPK1 (receptor interacting serine/threonine kinase 1)
- TNF (tumor necrosis factor)
- TNFRSF1A (TNF receptor superfamily member 1A)
- TNFRSF1B (TNF receptor superfamily member 1B)
- TRADD (TNFRSF1A associated via death domain)
- TRAF6 (TNF receptor associated factor 6)
